BILIARY TRACT CANCER
Homo sapiens, Enrichr library Jensen DISEASES Experimental 2025

Set type: genes associated with a disease
Resource: http://diseases.jensenlab.org/

Genes (12):
ABCB1, ABCB4, ADAMTS3, CROT, DAPK1, EPHB1, GC, NPFFR2, NWD1, SIN3B, SMIM7, TMEM38A
